Gene set: PMC6354712-mmc2.xlsx-Table S5-Table S5 FOXP1 Induced Gene Expression Alterations In MCF7 And MDA-MB-231 FOXP1
Species: Homo sapiens
Database: Enrichr library Rummagene transcription factors
Study: PMC6354712
Set type: gene sets mined from supplementary tables of open-access papers
Resource: https://rummagene.com/

Genes (55):
- HIF1A (hypoxia inducible factor 1 subunit alpha)
- CCL4L1 (C-C motif chemokine ligand 4 like 1)
- CCL5 (C-C motif chemokine ligand 5)
- CMTM1 (CKLF like MARVEL transmembrane domain containing 1)
- CCL20 (C-C motif chemokine ligand 20)
- NFKB1 (nuclear factor kappa B subunit 1)
- IL1RAP (interleukin 1 receptor accessory protein)
- CCL22 (C-C motif chemokine ligand 22)
- IL6 (interleukin 6)
- CXCL11 (C-X-C motif chemokine ligand 11)
- JAK2 (Janus kinase 2)
- CCL19 (C-C motif chemokine ligand 19)
- CXCL5 (C-X-C motif chemokine ligand 5)
- IL1A (interleukin 1 alpha)
- TLR2 (toll like receptor 2)
- CXCL6 (C-X-C motif chemokine ligand 6)
- CXCL1 (C-X-C motif chemokine ligand 1)
- CCL3L3 (C-C motif chemokine ligand 3 like 3)
- CLCF1 (cardiotrophin like cytokine factor 1)
- CXCL3 (C-X-C motif chemokine ligand 3)
- CXCL9 (C-X-C motif chemokine ligand 9)
- IFNG (interferon gamma)
- CXCL2 (C-X-C motif chemokine ligand 2)
- CKLF (chemokine like factor)
- SLIT2 (slit guidance ligand 2)
- HCAR1 (hydroxycarboxylic acid receptor 1)
- CCL2 (C-C motif chemokine ligand 2)
- CSF2 (colony stimulating factor 2)
- CCL4 (C-C motif chemokine ligand 4)
- TNFSF10 (TNF superfamily member 10)
- SOCS5 (suppressor of cytokine signaling 5)
- CCR3 (C-C motif chemokine receptor 3)
- CXCL10 (C-X-C motif chemokine ligand 10)
- CCL3 (C-C motif chemokine ligand 3)
- CXCL12 (C-X-C motif chemokine ligand 12)
- CXCL14 (C-X-C motif chemokine ligand 14)
- CCL26 (C-C motif chemokine ligand 26)
- IL10 (interleukin 10)
- CCL25 (C-C motif chemokine ligand 25)
- IL18 (interleukin 18)
- APLNR (apelin receptor)
- IL16 (interleukin 16)
- XCR1 (X-C motif chemokine receptor 1)
- CCR10 (C-C motif chemokine receptor 10)
- IL12A (interleukin 12A)
- CCR4 (C-C motif chemokine receptor 4)
- CCL18 (C-C motif chemokine ligand 18)
- CCL17 (C-C motif chemokine ligand 17)
- CXCR4 (C-X-C motif chemokine receptor 4)
- CXCL13 (C-X-C motif chemokine ligand 13)
- CX3CL1 (C-X3-C motif chemokine ligand 1)
- MYD88 (MYD88 innate immune signal transduction adaptor)
- CCL3L1 (C-C motif chemokine ligand 3 like 1)
- CXCR5 (C-X-C motif chemokine receptor 5)
- CCL4L2 (C-C motif chemokine ligand 4 like 2)
